bad
Homo sapiens, Harmonizome dataset Phosphosite Textmining Biological Term Annotations

BCL2-associated agonist of cell death. The protein encoded by this gene is a member of the BCL-2 family. BCL-2 family members are known to be regulators of programmed cell death. This protein positively regulates cell apoptosis by forming heterodimers with BCL-xL and BCL-2, and reversing their death repressor activity. Proapoptotic activity of this protein is regulated through its phosphorylation. Protein kinases AKT and MAP kinase, as well as protein phosphatase calcineurin were found to be involved in the regulation of this protein. Alternative splicing of this gene results in two transcript variants which encode the same isoform. [provided by RefSeq, Jul 2008] (NCBI Entrez Gene Database, 572)

Set type: biological term
Association: protein-biological term associations by occurrence of biological term in abstracts of publications describing phosphosite on protein
Measurement: association by text-mining

Genes (60):
- AKT1 (AKT serine/threonine kinase 1)
- ALK (ALK receptor tyrosine kinase)
- BAD (BCL2 associated agonist of cell death)
- BCL2 (BCL2 apoptosis regulator)
- BCL2L1 (BCL2 like 1)
- BCL2L11 (BCL2 like 11)
- BMF (Bcl2 modifying factor)
- CAMK1 (calcium/calmodulin dependent protein kinase I)
- CAMK2A (calcium/calmodulin dependent protein kinase II alpha)
- CAMK2B (calcium/calmodulin dependent protein kinase II beta)
- CAMK2G (calcium/calmodulin dependent protein kinase II gamma)
- CDC25C (cell division cycle 25C)
- CDK1 (cyclin dependent kinase 1)
- CHUK (component of inhibitor of nuclear factor kappa B kinase complex)
- CREB1 (cAMP responsive element binding protein 1)
- DUSP1 (dual specificity phosphatase 1)
- EGFR (epidermal growth factor receptor)
- EIF2S1 (eukaryotic translation initiation factor 2 subunit alpha)
- EIF4B (eukaryotic translation initiation factor 4B)
- EIF4EBP1 (eukaryotic translation initiation factor 4E binding protein 1)
- FLT3 (fms related receptor tyrosine kinase 3)
- FOXO1 (forkhead box O1)
- FOXO3 (forkhead box O3)
- FOXO4 (forkhead box O4)
- GSK3A (glycogen synthase kinase 3 alpha)
- GSK3B (glycogen synthase kinase 3 beta)
- H2AX (H2A.X variant histone)
- HJURP (Holliday junction recognition protein)
- IKBKB (inhibitor of nuclear factor kappa B kinase subunit beta)
- IL7R (interleukin 7 receptor)
- IRS1 (insulin receptor substrate 1)
- JUN (Jun proto-oncogene, AP-1 transcription factor subunit)
- MAP2K1 (mitogen-activated protein kinase kinase 1)
- MAP2K2 (mitogen-activated protein kinase kinase 2)
- MAP3K5 (mitogen-activated protein kinase kinase kinase 5)
- MAPK1 (mitogen-activated protein kinase 1)
- MAPK14 (mitogen-activated protein kinase 14)
- MAPK3 (mitogen-activated protein kinase 3)
- MAPK8 (mitogen-activated protein kinase 8)
- MET (MET proto-oncogene, receptor tyrosine kinase)
- PEA15 (proliferation and apoptosis adaptor protein 15)
- PRKCB (protein kinase C beta)
- PRKCI (protein kinase C iota)
- PRKCZ (protein kinase C zeta)
- PRKD1 (protein kinase D1)
- PTK2 (protein tyrosine kinase 2)
- PXN (paxillin)
- RAF1 (Raf-1 proto-oncogene, serine/threonine kinase)
- RB1 (RB transcriptional corepressor 1)
- RPS6KA1 (ribosomal protein S6 kinase A1)
- RPS6KB1 (ribosomal protein S6 kinase B1)
- SFN (stratifin)
- STAT3 (signal transducer and activator of transcription 3)
- STAT5A (signal transducer and activator of transcription 5A)
- TP53 (tumor protein p53)
- TSC2 (TSC complex subunit 2)
- URI1 (URI1 prefoldin like chaperone)
- XIAP (X-linked inhibitor of apoptosis)
- YWHAB (tyrosine 3-monooxygenase/tryptophan 5-monooxygenase activation protein beta)
- YWHAZ (tyrosine 3-monooxygenase/tryptophan 5-monooxygenase activation protein zeta)
